# Hemolytic-Uremic Syndrome

Organism: Homo sapiens
Source: Harmonizome dataset CTD Gene-Disease Associations
Set type: disease
Association: gene-disease associations by manual literature curation
Measurement: association by literature curation

Xref MGI. (Human Disease Ontology, DOID_12554)

Genes (290):
IL1B, ALB, IL1A, TNF, IL6, NQO1, EPO, VCAM1, CXCL8, CASP3, ABCB1, CCL2, CASP8, CASP9, MPO, ICAM1, VEGFA, IL4, ABCC2, TGFB1, BCL2, BCL2L1, FASLG, F3, MCL1,
FOS, BAX, CDKN1B, NOS3, PARP1, IFNG, THBS1, CDKN1A, FAS, CAT, CYP3A4, EDN1, DDIT3, XBP1, CASP7, ATF4, EGFR, F2, NFKBIA, TP53, HMOX1, CDK2, CSF2, SERPINE1, NOS2,
MYC, ABCC1, MMP1, CCN2, CCND1, ABCC3, SOD2, BIRC5, MDM2, MMP9, NR3C1, AKT1, CP, KLF6, ABCB11, EGR1, CD40LG, JUN, TYMP, BDNF, CYP2C9, RELA, HSPB8, GSK3B, TOP2A,
BAD, BIRC2, CCNB2, CEBPB, PTGS2, TRIM2, GADD45A, SELE, MAPK8, HSPA5, ERBB2, CCNB1, BTG2, CXCL10, ID2, BID, CD44, CDC6, MAPK3, MMP3, FOSL1, AURKA, PRKCD, PLAU, BIRC3,
CDK1, RASSF1, PPARA, TNFRSF11B, MACF1, SPP1, GDF15, CYBA, SESN1, VWF, PPARG, FKBP1B, CLU, CYP3A5, CFLAR, SRXN1, CD55, PPP1R15A, FOSL2, DUSP1, FANCG, ABCG2, MAPK1, COL1A1, SAT1,
NFKB1, TNFSF10, CDH1, AREG, NUPR1, RB1, LCN2, SP1, SOD1, EGF, CCL3, CCNG2, C3, GSTP1, HIF1A, S100A4, GCLM, SLC1A2, ATF3, TNFRSF10B, MAPK14, IFRD1, DPYD, LMNA, ACKR3,
IGF1, SLC16A6, HSPD1, SLC22A8, CYP1A2, CYP2C8, S100A9, PRNP, CXCL2, MKI67, HBEGF, S100A11, PHLDA3, PTEN, PLAT, BNIP3, IL5, MR1, CASP6, NPPA, TFRC, RAC1, TGFA, TERT, XIAP,
PRC1, KIF23, ASNS, FGF7, LTA, HMMR, MAPKAPK3, PDIA4, HSPA1A, IL1RN, HSPA1B, BRCA1, HERPUD1, BNIP3L, IL10, MYOF, APP, PCNA, EIF4E, MME, SLC6A12, ABCC5, GPNMB, CDC25A, ESM1,
STAT3, E2F1, CCNA2, INHBE, CTSB, MGMT, BSCL2, IL2, CD274, GJB1, CSF1, BUB1, NCF2, MARCKS, PMP22, NFE2L2, TRIB2, BAG3, PSAT1, TF, FN1, DDIT4, HDAC4, RANBP1, TPI1,
SERPINB2, SLC22A5, PLK1, ABHD4, ATP1A1, MXI1, DIABLO, AGT, CRIP2, LIF, ABCC4, G0S2, IL2RA, BCAR3, TYMS, NOS1, RNF113A, ARL6IP5, RPS27L, MMP2, ITPR1, TP53I3, SPON1, NRP1, MCM2,
UBE2C, TP53INP1, BLM, MAGEA6, MAGEA12, CXCL1, CCL11, LEP, BAMBI, EPOR, MBP, SSTR2, TIMP1, MMP14, F2R, SLC2A3, GSTT1, AQP1, SLC16A1, ANKRD1, XRCC3, MAP2K1, SLC2A1, BTG3, FDFT1,
FOXO3, HSPA8, TOB1, RND2, SYBU, JUNB, NINJ1, CD36, NOX1, PON1, H2AX, IL18, SDF2L1, SMIM14, MOK

Link: http://ctdbase.org/detail.go?type=disease&acc=MESH:D006463
